ETV2 (ETS variant transcription factor 2)
Homo sapiens, ChEA3 tissue library, lung

Content: genes co-expressed with the factor in samples of this tissue

Co-expressed genes (300):
ST13P12, GEMIN7, LA16C-306E5.1, AIMP2, AF001550.9, PSMD13, ZNRD2, RP11-832N8.1, DGUOK, OXCT2P1, AURKC, SEM1P1, PSMA7, ELAC1, MRPL2, RP11-111K18.1, UQCC3, C11orf98, NDUFA13, ZP3, EIF6, MRPL55, ROMO1, KRT17P7, NDUFB7,
SNRPC, MRPS24, SNRPD2, SLIRP, MRPL15, BANF1, HSF2BP, BLACE, NUDT1, IFT43, UQCR11, MRPL27, STYXL1, METTL5, ATP5MC1, FARSA, PSMA2, RPP40, PSMA2P3, RP11-174N3.4, HIKESHI, MRPL36, MRPS12, UQCRQ, NDUFA11,
RP11-760D2.7, LAMTOR2, LAGE3, PSMB6, COA3, NME1, MRPL39, SSBP1, NDUFS8, NDUFB9, MTCH2, PRSS3, RAD51L3-RFFL, HMBS, PSMB1, ERAL1, ATRAID, COXFA4, NOSIP, HAUS7, EXOSC4, MRPL28, H2AZ1, MRPS26, CD320,
TH, PDCD5, BRMS1, MPHOSPH6, LSM7, WDR18, HINT2, CYC1, MRPL21, NEDD8, MRPL22, MKKS, DCAF13, BUD23, FAM174C, TIMM10, LSM2, TFPT, TIMM8A, NDUFAB1, TXNL1, THYN1, PSMA1, MRPL51, CD163L1,
RPA3, BAD, NHP2, TP53RK, MRPL11, PMS2P6, TMEM208, MRPL13, ZNF593, MYDGF, ISCA2, ANAPC11, BUD31, SNRNP25, NDUFA1, SIVA1, TMEM205, COX5B, POLR2L, NOP16, NCBP2AS2, MCEE, COPS9, ARL2, PDCD5P2,
C1QBPP2, RPP21, NDUFS3, B9D1, NOL7, NXT1, PSPHP1, MRPS34, CREB3, UQCC2, WDR83OS, ST20-MTHFS, POLR2G, CCDC124, PSMB3, NDUFA2, COX6B1, NDUFB6, NDUFB10, XPA, PIH1D1, GADD45GIP1, GMNN, RP11-270C12.3, EXOSC8,
SNX8, NAA38, RPL5P35, PTPMT1, MDP1, B9D2, NT5DC4, SCAND1, EEF1E1, POP4, MRPS11, PSENEN, PAK1IP1, NDUFA12, ALKBH3, PDE6D, DDX56, FAM220A, GTF3A, FUOM, PSMG3, PAM16, GRPEL1, TMEM60, PMS2P10,
PAFAH1B3, TOMM6, MED10, EIF3M, AC007229.3, NDUFC1, FDX2, PPIAP21, RP11-208G20.2, RP11-153M3.1, PET100, PDCD2L, C19orf53, AC024592.12, MICOS13, SLC67A1-AS, LSM5, PEX3, TIMM13, DCTPP1, MRPL52, ADIRF, BOLA1, C11orf71, MRPL58,
MRPS7, SELENOH, MRPL53, SNRPG, NDUFB3, MRPL32, BOLA3, IGKV1OR9-2, RP11-355O1.7, FAM27B, RP11-646D13.1, TIPIN, PLAC8L1, PSMB5, RAC1P5, PSMC4, TMEM147, CHCHD6, TOMM5, RPL26L1, CAPZA2, GLRX2, DUSP23, SAAL1, PMS2P2,
PPIA, KRT19P3, STRA13, TBP, MRPL40, RTL8A, RP11-240B13.2, FAM185A, DNPH1, PRELID1, ORC5, MTERF3, MRPL34, RP5-1132H15.3, FAM185BP, PTPN20CP, POLD2, ALG1L12P, UQCC4, PSMC5, MPV17L2, RPL7P6, IFTAP, SLC25A5, MTX2,
OCIAD2, TMEM171, GSTP1P1, STAG3L4, ZNF706, BNIP1, DNAJC19, PSMB2, AC073900.4, CYCS, MTLN, CCDC70, RPL7P10, LSM6, UBL5, UQCRFS1, ACTR5, RP11-345J4.5, MRPS9, RP11-58A17.2, YIF1A, COX8A, FAHD1, TRMT112, TRAPPC4,
HNRNPA1P35, AC079305.5, ST7, TBCB, GAPDHP54, RP11-411G2.1, YAE1, PMS2P7, RP11-341G5.2, PTTG1, LAMTOR5, POLR2F, EMC6, RPL7P44, MRPS14, RFC4, PRDX3, AK6, PET117, CHLSN, ANAPC13, SURF2, PDCD6, PSME2, GGH
